Gene list: mmu-miR-337-5p
Species: Mus musculus
Database: Enrichr library TargetScan microRNA 2017
Set type: predicted targets of a microRNA
Resource: http://www.targetscan.org/

Genes (189):
4933427D14Rik, Abcc6, Adam19, Adam22, Adarb1, Adat2, Adcy1, ADIRF, Agpat5, Ahr, Ap1g1, Appl1, Arhgap28, Atp8a1, B4galt1, Btrc, C1ORF21, C2ORF68, C6ORF89, Cab39, Cabp7, Cacnb3, Casp7, Cbfb, Ccdc47,
Ccnd2, Cdc25a, Chrm1, Coq5, Cpeb3, Cyb561a3, D630045J12Rik, Dlg4, Dzip1, Ect2, Enpp6, Enpp7, Ephb1, Erc2, Erp44, Ets2, Etv5, F2r, F5, Fam131b, Fat1, Fbn2, Fcgr2b, Fgf13, Fhip2a,
Fmr1, Frs2, Fyco1, Gch1, Ghr, Gigyf1, Gjd3, Glul, Gmpr, Gpatch2, H2ax, Hdac8, Hoxc11, Hunk, Il6st, Inpp4a, Inpp5d, Inpp5j, Iqgap1, Ism1, KIAA0408, KIAA1211, Larp4, Limch1, Lrrc10,
Map2k4, Mapk4, Mapt, Mbnl1, Mcu, Megf6, Mfap3l, Mgat4b, Micos10, Mipol1, Msc, Msl1, Mtcl3, Mtf1, Napg, Nbea, Ndfip2, Ndufb4, Nek3, Nhsl1, Nipsnap2, Nox4, Nrxn2, Nsd2, Nsf,
Nxpe3, Opcml, Pag1, Pax2, Paxx, Pcbp1, Pcdh11x, PCDH11Y, Pdik1l, Phf20l1, Phtf2, Pik3r4, Pip4k2c, Pkia, Pla2r1, Plekhb2, Pls1, Ppm1h, Ppp1r12b, Prdm12, Prnd, Psat1, Psmg3, R3hdm1, Rab22a,
Rab35, Rab3b, Ralgps2, Rap2b, Rasal2, Rbm33, Rbm47, Rbms3, Rcor3, Rflnb, Rims4, Riok1, Rnf111, Robo1, Rorb, Scn2b, Scube3, Seh1l, Selenoi, Sgms2, Sh3rf1, Sim2, Slc17a7, Slc24a4, Slc41a2,
Snx18, Snx30, Sox21, Sox4, Ssr1, St6galnac6, Sys1, Tcfl5, Tet3, Thap1, Thsd4, Tm9sf3, Tmem151b, Tnpo1, Tollip, Trim47, Trip11, Trp73, Tshz2, Twsg1, Ube2d1, Ush1g, Usp13, Wasf1, Wee2,
Wnk1, Xpnpep2, Yap1, Zc3h12d, Zc3hav1, Zdhhc14, Zfp445, Zfp93, Zfx, ZFY, Zic2, Zkscan1, ZNF275, ZNF862
